epidermal-dermal junction
Mus musculus, Alliance of Genome Resources curated wild-type expression

Identifier: EMAPA:37866
Parent terms: part of skin
Aspect: anatomical structure

Genes expressed here (3):
- Matn4 (matrilin 4): (TS27, immunohistochemistry) PMID:11279097
- Vwa2 (von Willebrand factor A domain containing 2): (TS28, immunohistochemistry) PMID:19651211
- Col18a1 (collagen, type XVIII, alpha 1): (TS28, immunohistochemistry) PMID:19651211
